Organism: Homo sapiens
Source: ChEA3 tissue library, skin
Content: genes co-expressed with the factor in samples of this tissue

Co-expressed genes (300):
HSPA4, MSH2, HSPD1, SET, NPM1, POLR3G, AGPAT5, LRPPRC, UBA2, HSP90AB1, XRCC5, NUP205, AZIN1, CSE1L, SINHCAF, BUB1B, FAM169A, LIN28B, IGF2BP3, G3BP1, STRBP, PPP1CC, CCT4, MSH6, NLN,
IPO7, ACVR2B, XPO1, ARHGAP19, ORC1, HNRNPC, CCT2, LIN28A, NDC1, IPO5, PAICS, CTD-2561J22.2, KLHL23, BNIP3P9, TXLNG, GMPS, USP44, DSCC1, SEPHS1, RP11-420K14.3, CRIP3, DDX21, SMARCA5, ANAPC1, KDM1A,
NUDT21, HMMR, L1TD1, DHX15, DHX9, SALL4, CECR2, BEND4, TRIM71, URB2, USP9X, NR6A1, CRYGEP, ZNF146, H1-6, KBTBD8, KLKB1, HAUS6, NUP155, ADD2, HTR7, UTP18, DNMT3B, CRIPTO, RP5-1155K23.4,
LARP7, RIMS4, SUPT16H, UGP2, RFWD3, PSIP1, FZD5, RP11-554D14.2, IGF2BP1, SERBP1, MTREX, DEPDC1B, VRTN, KCNG3, OTX2, SMARCC1, DAZL, ZNF92, WDHD1, PDE9A, TFAM, TAFA4, UNC5D, ZFP42, AHCTF1,
NMRK2, RBM27, ARID3B, MSANTD3-TMEFF1, RRP1B, RNF2P1, ZIC5, CAMKV, CD24, CHST4, NUCKS1, LDHB, RBM12, BLM, TCP1, CAPRIN1, STK26, SNRPN, ETF1, ICE1, GRID2, SYT6, DLGAP5, GEMIN5, BNIP3P22,
CDC6, ANKRD18CP, CCT6A, ZIC3, TUNAR, POLR1B, LARS1, HEATR1, ERCC6L, MCRIP2P1, RPRD1A, VWDE, AC124312.1, GPR19, CCNA2, ZNF551, WDR43, TNPO1, VRK1, DPPA4, G3BP2, LAPTM4B, CENPVL1, RP11-141O19.1, PLS1,
RAB17, KNOP1, HSPE1, DNA2, PROKR1, PFAS, XPO5, MDN1, FNBP1L, DTL, KIF1A, PHC1P1, C1QBP, ZNF695, PRIM1, TET1, CDC25A, CBX3, YBX2, GABRA5, PRPF40A, RCOR2, RCC2, HSPA8, JARID2,
CHML, CBX2, MCM10, ZNF678, AASS, DLAT, ABCE1, ZIC2, PHC1, SLC16A1, HSPA9, MATR3, CNMD, USO1, GABRB3, USP28, KLHDC7A, TMEM178B, HASPIN, ZSCAN10, CCT5, MRPL3, SLC25A13, RP11-255A11.4, PIK3C2A,
KPNB1, PAWR, SMC3, CNTNAP2, VASH2, KIF5C, RNMT, N4BP3, SLC45A3, LYAR, MSX2P1, TERF1, ENOPH1, NUCLEOLIN, WDR75, TBX22, BUB1, USP10, PPAT, PDZD4, NUDT10, PRM1, RP11-382A20.3, CKAP5, NAP1L3,
LL0XNC01-16G2.1, PHF21B, TOPBP1, CBX1, AC027612.4, DESI2, MASTL, CAND1, SALL2, MARS2, OGDHL, TASOR2, PODXL, ZNF121, ZNF732, RP5-862P8.2, ZNF525, CCT8, INTS8, HLA-DPB2, JADE1, ZDHHC19, CENPH, CCDC92B, BEND3,
MCM3, ANOS1, PLK4, GDF3, IPO11, ARL5B, SLC7A3, SCN4A, NUDCD1, TOMM70, KIF2A, CBS, PCDHAC1, NFE2L3, H2BC14, GCSH, UCMA, TSR1, H1-3, SYT1, ZNF845, SRSF1, BMS1, APELA, PRDM14,
HOMER1, RFC1, HDAC2, JPH3, GALNT17, ZNF724, LHFPL1, UNC13A, PIM2, PIK3R4, C1GALT1, DGKK, NUP133, HNRNPU, POLA1, TDRP, GLDC, NTS, RP1-302G2.5, TMPO, ZDHHC22, CDCA7L, ZNF730, CHD8, AFG3L2

Transcription factor: CEBPZ (CCAAT enhancer binding protein zeta)
